Organism: Homo sapiens
Source: miEAA, GO Annotations indirect mature

microRNAs (96):
- hsa-miR-25-5p
- hsa-miR-939-5p
- hsa-miR-663a
- hsa-miR-3175
- hsa-miR-6807-3p
- hsa-miR-4441
- hsa-miR-4469
- hsa-miR-4697-5p
- hsa-miR-6516-5p
- hsa-miR-4722-5p
- hsa-miR-4524a-3p
- hsa-miR-139-3p
- hsa-miR-6749-3p
- hsa-miR-509-3-5p
- hsa-miR-6847-5p
- hsa-miR-9-5p
- hsa-miR-4779
- hsa-miR-873-5p
- hsa-miR-149-3p
- hsa-miR-99b-3p
- hsa-miR-3180
- hsa-miR-23b-3p
- hsa-miR-6825-5p
- hsa-miR-4763-5p
- hsa-miR-7154-3p
- hsa-miR-26a-5p
- hsa-miR-7111-3p
- hsa-miR-509-5p
- hsa-miR-5195-5p
- hsa-miR-3183
- hsa-miR-6763-5p
- hsa-miR-3180-3p
- hsa-miR-26b-5p
- hsa-miR-455-3p
- hsa-miR-6515-3p
- hsa-miR-6816-5p
- hsa-miR-4667-3p
- hsa-miR-4418
- hsa-miR-1913
- hsa-miR-6877-5p
- hsa-miR-216b-3p
- hsa-miR-324-3p
- hsa-miR-6887-3p
- hsa-miR-6780a-3p
- hsa-miR-1343-5p
- hsa-miR-6867-3p
- hsa-miR-520a-5p
- hsa-miR-6785-5p
- hsa-miR-92b-5p
- hsa-miR-525-5p
- hsa-miR-3940-3p
- hsa-miR-6731-5p
- hsa-miR-4756-5p
- hsa-miR-4713-5p
- hsa-miR-629-3p
- hsa-miR-4723-3p
- hsa-miR-7845-5p
- hsa-miR-1321
- hsa-miR-6821-5p
- hsa-miR-6754-5p
- hsa-miR-3196
- hsa-miR-6787-5p
- hsa-miR-148b-3p
- hsa-miR-6887-5p
- hsa-miR-3191-3p
- hsa-miR-4270
- hsa-miR-6881-3p
- hsa-miR-6794-5p
- hsa-miR-6815-3p
- hsa-miR-6795-5p
- hsa-miR-1286
- hsa-miR-615-5p
- hsa-miR-1237-5p
- hsa-miR-1908-5p
- hsa-miR-4739
- hsa-miR-658
- hsa-miR-4728-5p
- hsa-miR-1236-3p
- hsa-miR-6769b-3p
- hsa-miR-6807-5p
- hsa-miR-6883-5p
- hsa-miR-642a-5p
- hsa-miR-8085
- hsa-miR-489-3p
- hsa-miR-5193
- hsa-miR-3180-5p
- hsa-miR-4716-3p
- hsa-miR-4488
- hsa-miR-6499-3p
- hsa-miR-4485-5p
- hsa-miR-132-5p
- hsa-miR-4767
- hsa-miR-3178
- hsa-miR-2276-5p
- hsa-miR-217-5p
- hsa-miR-3150a-3p

microRNA set: regulation of monoatomic anion transport (GO:0044070)
